Organism: Homo sapiens
Source: singleCellBase
Tissue: Blood

Markers, PMID 31270458 (1):
LYZ

Cell type: Np2, Blood
Papers: Somatic mutations and cell identity linked by Genotyping of Transcriptomes
